Organism: Homo sapiens
Source: UniBind robust binding sites (part 1 of 2)
Method: ChIP-seq peaks with a well-placed motif match, within 1000 bases of a transcription start site; from most of the collection's experiments

Genes with a site, most supported first (4569):
ADGRB2, NFIA, WARS2, WARS2-AS1, RAB13, ENSG00000285641, SEMA4A, POU2F1, CCSER2, RRAS2, CNOT12, AP000781.1, RNF169, CASP1, MYRFL, SIRT4, SBNO1, SBNO1-AS1, MIR8072, SUCLA2, NUDT15, TEP1, RPL17P2, PROX2, RSL24D1,
RNU5A-1, CSK, MIR4513, RASGRF1, CHD9, ENSG00000197943, RN7SL784P, ZBTB4, ENSG00000181222, ZSWIM7, THRA, SP2, ENSG00000264920, MIR142, LOC124904154, TCF4, NEDD4L, ELL, PLEKHG2, ERCC2, OPA3, SLC1A5, UBE2S, ZNF581, ID2,
AC104794.2, WDCP, AHCY, BLCAP, ZMYND8, ENSG00000289848, ENSG00000287886, TLR9, ENSG00000289409, LINC00881, SH3TC1, RHOH, TET2, DIAPH1, ENSG00000228737, NEDD9, E2F3, ENSG00000289981, H2BC4, ENSG00000291336, H2AC6, H2AC10P, H2BC10, ENSG00000290789, H2BC17,
H2AC17, CEP85L, OSBPL3, PRKRIP1, AC018607.1, VCPIP1, NFIB, PSAT1, SPTLC1, MIR223HG, INTS6L, INTS6L-AS1, HMGB3, TNFRSF18, AURKAIP1, CCNL2, MRPL20-AS1, MRPL20, ATAD3A, SSU72, SSU72-AS1, CDK11A, ENSG00000227775, NADK, GNB1,
GNB1-DT, PANK4, ENSG00000289610, WRAP73, KCNAB2, NPHP4, RPL22, NOL9, TAS1R1, PARK7, ENO1, ENO1-AS1, CTNNBIP1, CENPS, CENPS-CORT, AL139424.1, TARDBP, MTOR, AGTRAP, RNU5E-4P, MIIP, PRDM2, DNAJC16, DDI2, SZRD1,
RNU1-1, AL137802.2, RNU1-2, BX284668.6, ENSG00000290122, UBR4, EMC1-AS1, ENSG00000158747, MICOS10, MICOS10-DT, ENSG00000270136, OTUD3, DDOST, LINC00339, LINC01635, ENSG00000289694, CDC42, ENSG00000285752, ELOA, PNRC2, CLIC4, RUNX3, ENSG00000284657, RSRP1, AL031432.3,
MAN1C1, PAFAH2, PDIK1L, RPS6KA1, ARID1A, ENSG00000290006, GPN2, GPATCH3, WASF2, FGR, FAM76A, AL020997.5, STX12, AL020997.2, PPP1R8, ENSG00000286433, EYA3, ATP5IF1, ENSG00000290123, RCC1, SNHG3, TAF12, ENSG00000229388, AL360012.1, RNU11,
SNRNP40, ZCCHC17, AL354919.2, TMEM39B, AL445248.1, CCDC28B, EIF3I, TMEM234, BSDC1, RBBP4, TSLIG1, S100PBP, YARS1, PHC2, TMEM35B, ENSG00000284773, SFPQ, PSMB2, CLSPN, AGO3, STK40, MRPS15, MIR6732, ENSG00000230955, SF3A3,
UTP11, ENSG00000238063, MYCBP, ENSG00000273637, MACF1, HPCAL4, CAP1, RLF, ZMPSTE24, ENSG00000259943, ENSG00000213172, NFYC, ENSG00000272145, PPCS, CCDC30, P3H1, C1orf50, ENSG00000283580, ENSG00000288955, RNF220, RNU5D-1, RPS8, SNORD46, AL592166.1, SNORD55,
RNU5E-6P, EIF2B3, MMACHC, CCDC163, PRDX1, GPBP1L1, TMEM69, NSUN4, EFCAB14, STIL, LOC105378710, OSBPL9, NRDC, KTI12, AL445685.1, ENSG00000285839, NDC1, DHCR24, ENSG00000233203, AC096536.2, MYSM1, JUN, LOC101926907, ENSG00000290013, USP1,
ATG4C, ITGB3BP, EFCAB7, SERBP1, GADD45A, LRRC40, SRSF11, CTH, ACADM, ENSG00000230863, ZZZ3, USP33, MIGA1, RNA5SP21, FUBP1, DNAJB4, AC103591.3, AL138799.2, ENSG00000289881, MCOLN3, C1orf52, BCL10, ENSG00000223653, ZNHIT6, GTF2B,
KYAT3, RBMXL1, LRRC8D, ENSG00000272931, ZNF644, RPAP2, GLMN, GFI1, ENSG00000289544, RN7SL692P, ENSG00000224093, DNTTIP2, GCLM, SLC71A1, ENSG00000288826, SLC30A7, ENSG00000225938, S1PR1, PRMT6, NTNG1, ENSG00000289612, PRPF38B, ENSG00000290126, TMEM167B, TMEM167B-DT,
AL356488.2, SCARNA2, PSMA5, GNAI3, ENSG00000290117, AMPD2, GNAT2, STRIP1, LOC105378895, CD53, DENND2D, LOC101928718, DDX20, SLC16A1, ENSG00000226419, LRIG2, LRIG2-DT, RSBN1, AL137856.1, HIPK1, HIPK1-AS1, TRIM33, SIKE1, MAB21L3, ATP1A1,
TTF2, CD101-AS1, WDR3, GDAP2, RNVU1-15, RNVU1-26, ENSG00000290121, RNVU1-2A, RNVU1-14, AC245014.3, PDZK1, POLR3C, RNF115, NUDT17, PEX11B, GNRHR2, LIX1L-AS1, RBM8A, ENSG00000280778, ENSG00000289565, TXNIP, LOC124904634, RNVU1-8, PRKAB2, ENSG00000180867,
AC242426.2, LOC128071544, RNVU1-22, RNVU1-21, MIR5087, RNVU1-2, MIR6077, H2BC18, H2BC21, H2AC20, BOLA1, H2AC21, PLEKHO1, MRPS21, RPRD2, ENSG00000203804, ARNT, GABPB2, CDC42SE1, LYSMD1, ENSG00000163156, PIP5K1A, ZNF687-AS1, PSMB4, CHTOP,
ENSG00000271853, AL162258.2, INTS3, RPS27, UBAP2L, LTAP1, HAX1, IL6R-AS1, ADAR, KCNN3, PYGO2, ENSG00000271380, SLC50A1, DPM3, GBA1, SCAMP3, ASH1L, MSTO1, ASH1L-AS1, KHDC4, LAMTOR2, TMEM79, SMG5, ENSG00000289593, NAXE,
BCAN-AS2, METTL25B, ISG20L2, MRPL24, CD1D, TAGLN2, LY9, TSTD1, ENSG00000270149, USF1, ENSG00000289121, ARHGAP30, FCRLA, MGST3, TMCO1, ENSG00000224358, UCK2, ENSG00000272205, SFT2D2, ATP1B1, PRRC2C, ZBTB37, GAS5, RABGAP1L, RABGAP1L-DT,
RASAL2, RASAL2-AS1, TOR1AIP1, AL353708.3, ENSG00000230124, STX6, IER5, ENSG00000289589, RGS16, LINC01686, NPL, DHX9, ENSG00000287808, NCF2, RNF2, SWT1, TRMT1L, TPR, ODR4, LINC01720, RGS18, AL136987.1, RGS1, LOC107985241, RGS2,
RO60, UCHL5, ASPM, ZBTB41, ENSG00000290127, DENND1B, ENSG00000287989, LOC124904478, LOC124900414, KIF14, CAMSAP2, IPO9, IPO9-AS1, TIMM17A, ELF3, ENSG00000234678, AL691482.3, PTPN7, UBE2T, KDM5B, TMEM183A, PPFIA4, LINC01353, ENSG00000288925, LAX1,
SNRPE, RBBP5, DSTYK, ELK4, RASSF5, ENSG00000271680, CD55, CR2, ENSG00000203709, ENSG00000289071, TRAF3IP3, C1orf74, UTP25, RNU5A-8P, RCOR3, LINC00467, ENSG00000287033, NEK2-DT, ENSG00000233626, DTL, INTS7, PPP2R5A, LINC02608, ATF3, ESRRG,
RRP15, LYPLAL1, LYPLAL1-DT, ENSG00000270708, DUSP10, CNIH4, ENSG00000289962, SDE2, ENSG00000289341, ENSG00000270598, LIN9, PARP1, COQ8A, GUK1, H2AC25, H2BC26, TTC13, ARV1, GNPAT, FSAF1, COA6, COA6-AS1, ENSG00000289057, ENSG00000289377, ENSG00000286263,
LNCATV, ENSG00000258082, LINC01348, TOMM20, MTR, FH, ZBTB18, ADSS2, COX20, BX323046.2, HNRNPU, BX323046.1, RNU6-947P, AHCTF1, LARP4B, GTPBP4, AL359878.1, WDR37, IDI1, PITRM1, KLF6, ENSG00000288755, GDI2, AL596094.1, RBM17,
LINC02649, LINC02642, UPF2, LOC105376419, BEND7, PRPF18, RPP38, RPP38-DT, ARL5B, KIAA1217, ABI1, MASTL, YME1L1, ACBD5, AL160291.1, RAB18, WAC, ENSG00000254635, MAP3K8, ENSG00000289874, LOC105376478, ENSG00000289898, ZEB1, ZEB1-AS1, ITGB1,
ITGB1-DT, CUL2, FZD8, ZNF248, ENSG00000236514, ZNF33A, BMS1, HNRNPF, AC068898.1, CSTF2T, UBE2D1, CCDC6, ENSG00000289834, ADO, EGR2, JMJD1C, SLC25A16, DDX50, DDX21, SRGN, MIR7152, DDIT4, DDIT4-AS1, DNAJB12, P4HA1,
ECD, FAM149B1, PPP3CB, PPP3CB-AS1, BMS1P4-AGAP5, GLUD1P3, BMS1P4, ENSG00000290737, SEC24C, LOC124902453, CHCHD1, ENSG00000288823, DUSP13B, RPS24, ZCCHC24, ANXA11, LDB3, GLUD1, SHLD2, PTEN, KLLN, MLDHR, KIF20B, AL157400.3, IDE,
KIF11, NOC3L, PAWRP1, SORBS1, ENTPD1, ENTPD1-AS1, ZNF518A, AC021037.1, LCOR, RRP12, AL355490.2, ZDHHC16, EXOSC1, MMS19, UBTD1, ERLIN1, CWF19L1, SCD, ENSG00000231188, BTRC, ARMH3, LDB1, NOLC1, NFKB2, FBXL15,
CUEDC2, ACTR1A, TAF5, PDCD11, ATP5MK, AL121929.1, SFR1, CFAP58, CFAP58-DT, SMNDC1, DUSP5, SMC3, SHOC2, BBIP1, GPAM, NHLRC2, DCLRE1A, EIF3A, ENSG00000289126, SFXN4, TIAL1, MCMBP, SEC23IP, WDR11, WDR11-DT,
NSMCE4A, PSTK, IKZF5, ACADSB, HMX2, LHPP, ABRAXAS2, C10orf143, ENSG00000224758, ECHS1, IFITM1, RNH1, LRRC56, MIR210, MIR210HG, POLR2L, TSPAN4, PRR33, CD81, CDKN1C, NAP1L4, CARS1, AC108448.3, ENSG00000230593, RRM1,
TRIM68, ARFIP2, TIMM10B, ENSG00000283977, TAF10, AC091564.6, MRPL17, TMEM9B, ENSG00000254860, IPO7, ZNF143, ZNF143-AS1, ENSG00000289518, AMPD3, EIF4G2, LOC101928053, USP47, C11orf58, RPS13, LDHA, SPTY2D1, LGR4, LIN7C, BDNF-AS, KIF18A,
METTL15, DNAJC24, DCDC1, PAX6, ENSG00000281880, AL078612.1, CSTF3, CSTF3-DT, HIPK3, FBXO3, CAPRIN1, LOC101929918, NAT10, ABTB2, CAT, API5, ALKBH3, ENSG00000246250, TSPAN18, CRY2, PEX16, PHF21A, ZNF408, ARHGAP1, CSTPP1,
MADD, SPI1, SLC39A13, KBTBD4, NDUFS3, MTCH2, FNBP4, ENSG00000254780, SSRP1, SLC43A3, SELENOH, ENSG00000254732, ZFP91, ENSG00000255073, ENSG00000288788, FAM111A, DTX4, MPEG1, OSBP, ENSG00000255139, TMEM109, TMEM138, CYB561A3, LINC02733, EEF1G,
ENSG00000289562, TUT1, ENSG00000255508, MTA2, INTS5, LBHD1, UQCC3, ZBTB3, WDR74, RNU2-2, SNORD22, SLC3A2, STIP1, ENSG00000289486, FKBP2, LOC114841035, ESRRA, PRDX5, TRMT112, EHD1, VPS51, TM7SF2, AP003068.1, ZNHIT2, AP003068.3,
ENSG00000278952, MRPL49, FAU, POLA2, ENSG00000285816, AP000944.6, NEAT1, ENSG00000278050, ENSG00000278144, ENSG00000277599, ENSG00000289883, MALAT1, AP000769.2, MASCRNA, RELA, RELA-DT, KAT5, RNASEH2C, CFL1, MUS81, BANF1, EIF1AD, SF3B2, KLC2, LOC124902694,
RAB1B, ENSG00000254762, B4GAT1, B4GAT1-DT, MRPL11, BBS1, ZDHHC24, ACTN3, RBM4, RBM4B, KDM2A, ANKRD13D, AP001885.2, POLD4, AP003419.2, RPS6KB2, ENSG00000255949, NUDT8, KMT5B, IGHMBP2, MRPL21, ENSG00000260877, ANAPC15, PDE2A, ATG16L2,
ENSG00000285693, FCHSD2, FAM168A, RAB6A, AP002770.1, C2CD3, PPME1, LIPT2, LIPT2-AS1, RPS3, SNORD15A, PAK1, RSF1, AAMDC, INTS4, NDUFC2, NDUFC2-KCTD14, ALG8, KCTD21-AS1, LINC02728, CCDC90B, ENSG00000255234, DLG2, CREBZF, EED,
ENSG00000288809, CTSC, TAF1D, BKGD, ENSG00000284057, MED17, FUT4, SESN3, MAML2, BIRC3, BIRC2, ENSG00000288833, TMEM123, DCUN1D5, CARD16, AASDHPPT, KBTBD3, SLC35F2, NPAT, ATM, RDX, POU2AF1, CFAP68, FDXACB1, ENSG00000258529,
DIXDC1, PTS, USP28, CADM1, BUD13, BUD13-DT, AP001267.4, KMT2A, AP001267.2, DDX6, AP004609.3, COX7CP3, CXCR5, BCL9L, HYOU1, GRIK4, SORL1, AP002762.2, HSPA8, AP000926.2, GRAMD1B, PANX3, ENSG00000255045, STT3A, ENSG00000149557,
CHEK1, ENSG00000288907, HYLS1, DDX25, PUS3, DCPS, TIRAP-AS1, ST3GAL4, ENSG00000289398, PRDM10, PRDM10-DT, APLP2, ZBTB44-DT, ZBTB44, CCDC77, NINJ2-AS1, DCP1B, AC005342.1, ITFG2, ITFG2-AS1, ENSG00000258325, PARP11, ENSG00000242444, AKAP3, NDUFA9,
ENSG00000255639, PLEKHG6, NCAPD2, MRPL51, GAPDH, ENSG00000269968, CHD4, ING4, AC125494.1, ZNF384, ENSG00000289303, COPS7A, AC125494.3, ENSG00000288814, C12orf57, U47924.2, EMG1, PHB2, ENSG00000290146, NECAP1, ENSG00000279865, AICDA, LOC105369728, ENSG00000291107, CLEC2D,
CD69, YBX3, SMIM10L1, AC134349.1, ETV6, DUSP16, APOLD1, ATF7IP, ENSG00000244573, ENSG00000290040, H4C16, H2AJ, ENSG00000289909, MGST1, LMO3, AEBP2, LDHB, ENSG00000285854, AC087239.1, ENSG00000289928, INTS13, FGFR1OP2, ENSG00000247903, TM7SF3, STK38L,
PPFIBP1, ENSG00000274075, PTHLH, CCDC91, AC022364.1, ERGIC2, SINHCAF, FLJ13224, ETFBKMT, FGD4, DNM1L, ALG10, ALG10B, PRICKLE1, ENSG00000273015, ARID2, ENSG00000289229, SLC38A1, SLC38A2, ENDOU, SENP1, PFKM, ENSG00000269514, RND1, KMT2D,
TUBA1B, ENSG00000258017, AC125611.3, PRPF40B, TMBIM6, RACGAP1, COX14, AC074032.1, LIMA1, ATF1, POU6F1, ITGB7, RARG, PFDN5, ENSG00000288663, MYG1, MYG1-AS1, SP1, PRR13, ENSG00000257379, PCBP2, ENSG00000273046, HOXC4, CBX5, HNRNPA1,
GTSF1, PDE1B, TESPA1, PYM1, IKZF4, RPS26, AC034102.3, RPL41, ZC3H10, MYL6B, MYL6, MYL6B-AS1, ENSG00000144785, CNPY2, SPRYD4, BAZ2A, PTGES3, NACA, NAB2, COXFA4L2, R3HDM2, R3HDM2-DT, DDIT3, LOC128125814, OS9,
TSPAN31, GIHCG, ATP23, SLC16A7, MIRLET7I, LINC01465, MIRLET7IHG, AC048341.2, XPOT, TMBIM4, ENSG00000228144, CAND1, ENSG00000251301, RAP1B, ENSG00000289173, NUP107, LOC100507250, MDM2, CNOT2, PRANCR, RAB21, KRR1, NAP1L1, OSBPL8, ENSG00000257526,
METTL25, CCDC59, RLIG1, TMTC3, CEP290, AC010201.3, ATP2B1, ATP2B1-AS1, ENSG00000245904, BTG1, EEA1, UBE2N, CRADD, MIR5700, NDUFA12, LTA4H, CDK17, CFAP54, TMPO, TMPO-AS1, APAF1, IKBIP, ARL1, DRAM1, RPL9P24,
NUP37, PARPBP, HSP90B1, TTC41P, MIR3652, UQCC6, TDG, ENSG00000288744, TXNRD1, ENSG00000277715, POLR3B, PWP1, FICD, LINC01498, MIR4496, CORO1C, SSH1, ANKRD13A, ENSG00000280426, C12orf76, GPN3, FAM216A, PPP1CC, BRAP, ACAD10,
MAPKAPK5, MAPKAPK5-AS1, ENSG00000292259, ERP29, TMEM116, TRAFD1, RPL7AP60, PTPN11, OAS1, AC079384.2, MAP1LC3B2, SPRING1, RNFT2, FBXO21, SUDS3, LOC124903031, PRKAB1, PRKAB1-AS1, GCN1, RPLP0, PXN-AS1, RNU4-1, TRIAP1, GATC, DYNLL1,
SRSF9, COQ5, POP5, P2RX4, RNF34, ORAI1, ENSG00000286586, TMEM120B, RHOF, LINC01089, PSMD9, ENSG00000256950, AC069503.4, DIABLO, ZCCHC8, AC127002.2, RSRC2, KNTC1, DENR, ENSG00000280138, OGFOD2, ABCB9, ENSG00000256028, SNRNP35, ENSG00000278861,
DNAH10, RAN, ENSG00000279581, MMP17, PUS1, ENSG00000255992, AC137590.2, EP400P1, NOC4L, DDX51, PGAM5, ANKLE2, GOLGA3, ZNF140, ZNF891, ZNF10, ENSG00000256825, PSPC1, ZMYM5, AL355001.2, ZMYM2, ENSG00000289235, SAP18, LOC124900339, SKA3,
MRPL57, MIPEPP3, LOC101928764, MICU2, TNFRSF19, MIPEP, PCOTH, SPATA13, ENSG00000273167, PARP4, CPAP, NUP58, AL590787.1, RPL21, ENSG00000234772, ENSG00000275294, PAN3, ENSG00000261485, POMP, ENSG00000289569, SLC7A1, HMGB1, AL353648.1, USPL1, HSPH1,
BRCA2, ZAR1L, N4BP2L2, RFC3, RFXAP, UFM1, LINC00571, PROSER1, NHLRC3, MRPS31, ELF1, WBP4, KBTBD6, KBTBD6-DT, KBTBD7, AKAP11, LCP1, MED4, RB1, FNDC3A, PHF11, SPRYD7, TRIM13, MIR3613, ENSG00000176124,
DLEU2, ENSG00000275559, ENSG00000276089, INTS6-AS1, ATP5PBP1, MRPS31P5, VPS36, ENSG00000250299, ENSG00000273784, DIAPH3, BORA, MZT1, KLF12, COMMD6, LMO7, SLAIN1, MIR3665, OBI1, MIR17HG, UGGT2, GPR18, TM9SF2, ENSG00000203441, TEX30, ERCC5,
NAXD, NAXD-AS1, ING1, TUBGCP3, LAMP1, ENSG00000289904, UPF3A, PARP2, AL355075.4, RPPH1, OSGEP, APEX1, PIP4P1, PNP, METTL17, HNRNPC, SUPT16H, LOC107984643, CHD8, TOX4, RAB2B, METTL3, TRAV40, TRD-AS1, TRAJ47,
TRAJ7, DAD1, OXA1L, OXA1L-DT, Y_RNA, PRMT5, PRMT5-DT, ENSG00000280129, ACIN1, C14orf119, NGDN, EMC9, REC8, IPO4, AL136295.17, RABGGTA, AL096870.6, AL096870.8, LINC01551, LINC02282, G2E3, HECTD1, NUBPL, ENSG00000257155, RNU6-7,
AL161665.2, RNU6-8, EAPP, BAZ1A-AS1, BAZ1A, SRP54, ENSG00000258704, ENSG00000151327, PPP2R3C, PRORP, ENSG00000258790, PSMA6, NFKBIA, SEC23A, SEC23A-AS1, PNN, PNN-AS1, FBXO33, LOC105370460, PRPF39, PRPF39-DT, FKBP3, FANCM, MIS18BP1, LRR1,
RPS29, RPL36AL, MGAT2, ARF6, ENSG00000214900, VCPKMT, L2HGDH, DMAC2L, SAV1, ENSG00000289866, GNG2, AL163953.1, RPS3AP46, CDKN3, GCH1, FBXO34, FBXO34-AS1, AP5M1, EXOC5, PSMA3, PCNX4, PCNX4-DT, MNAT1, HIF1A-AS3, PPP2R5E,
ENSG00000261242, ESR2, AL161756.1, ZBTB25, ZBTB1, HSPA2, HSPA2-AS1, AL355076.2, FUT8, ENSG00000276116, PIGH, RDH11, ZFYVE26, ZFP36L1, SLC39A9, ERH, SRSF5, COX16, SIPA1L1, SIPA1L1-AS1, SNORD56B, DCAF4, RBM25, ENSG00000258813, PSEN1,
AC005225.2, COQ6, FAM161B, FCF1, AREL1, YLPM1, NEK9, AL049780.2, TMED10, AL691403.2, AF111167.1, ENSG00000289340, TGFB3, GPATCH2L, AC016526.4, IRF2BPL, AC007686.3, LINC02288, POMT2, GSTZ1, ALKBH1, SLIRP, GTF2A1, GTF2A1-AS1, ENSG00000275198,
CALM1, AL135818.1, GPR68, TRIP11, CPSF2, NDUFB1, ASB2, OTUB2, DDX24, IFI27L1, DICER1, DICER1-AS1, SYNE3, SYNE3-AS1, ENSG00000275033, VRK1, CINP, TECPR2, TRAF3, BAG5, COA8, ENSG00000256500, ENSG00000279140, JAG2, TEDC1,
IGHV6-1, IGHV1-2, IGHV1-3, IGHV1-24, IGHV5-78, MIR5195, NIPA1, TUBGCP5, NSMCE3, LINC03034, EMC4, SLC12A6, NOP10, NUTM1, LOC105370764, DPH6, DPH6-DT, CDIN1, LOC105370777, FSIP1, LOC105370941, BUB1B, RAD51, RAD51-AS1, RMDN3,
RHOV, ENSG00000274798, OIP5-AS1, OIP5, NUSAP1, NDUFAF1, EHD4, TMEM62, CCNDBP1, AC068724.1, LOC124903478, SERINC4, HYPK, SPG11, B2M, PATL2, AC051619.4, SHF, AC051619.8, GATM, AC025580.3, ENSG00000259354, DUT, DUT-AS1, GABPB1,
ENSG00000244879, GABPB1-IT1, USP8, SPPL2A, ENSG00000273674, TMOD3, MYO5A, ZNF280D, LINC00926, SLTM, CCNB2, RPS27L, USP3, PPIB, TRIP4, OAZ2, PIF1, CLPX, RNU5B-1, RAB11A, TIPIN, MAP2K1, SNAPC5, MIR4512, RNU6-1,
PIAS1, FEM1B, ENSG00000260657, ANP32A, RPLP1, ENSG00000289525, ENSG00000245750, AC021818.1, TLE3, LINC02205, MYO9A, SENP8, CELF6, ENSG00000273025, ARIH1, ENSG00000261423, ADPGK, ADPGK-AS1, CLK3, AC100835.1, ENSG00000261606, PRMT2IP, SIN3A, IMP3, AC105020.6,
RCN2, TSPAN3, IREB2, BCL2A1, AC103858.1, RPS17, ENSG00000278013, ENSG00000284803, RAMAC, C15orf40, ENSG00000260608, ENSG00000288850, SH3GL3, SEC11A, ZNF592, PDE8A, ENSG00000291212, POLG, POLG-DT, POLGARF, BLM, CRTC3-AS1, LOC105370969, UNC45A, VPS33B,
VPS33B-DT, AC068831.6, ENSG00000284946, SLCO3A1, ENSG00000272888, ENSG00000288872, CHD2, MIR3175, ENSG00000280048, MEF2A, LINS1, ASB7, LRRK1, ALDH1A3-AS1, AC090907.3, CHSY1, TM2D3, ENSG00000289028, NPRL3, LUC7L, FAM234A, CIAO3, LMF1, UBE2I, AC120498.9,
TSR3, GNPTG, CLCN7, MAPK8IP3-AS1, MRPS34, EME2, HAGH, FAHD1, RPS2, ENSG00000255198, ENSG00000255513, SNORA78, SYNGR3, AC005606.2, ZNF598, NTHL1, TSC2, RAB26, RNPS1, ENSG00000260778, ATP6V0C, ENSG00000259784, MIR3178, ENSG00000215154, LOC652276,
FLYWCH2, PAQR4, ZNF263, TIGD7, ZNF75A, IFT38, LOC105371062, LINC01569, ENSG00000288935, DNAJA3, UBALD1, NUDT16L1, ENSG00000140650, TMEM186, HAPSTR1, ATF7IP2, CIITA, TXNDC11, RSL1D1, ENSG00000263307, TNFRSF17, SNX29, NPIPB2, CPPED1, PARN,
NDE1, MARF1, MIR484, ENSG00000261448, COQ7, COQ7-DT, CCP110, ACSM5, UQCRC2, AC092119.2, POLR3E, PALB2, DCTN5, AC008870.1, PRKCB, ZKSCAN2, ZKSCAN2-DT, IL21R, XPO6, CLN3, ENSG00000261832, APOBR, AC145285.6, RABEP2, SPNS1,
ENSG00000261067, QPRT, KIF22, MAZ, AC009133.4, PAGR1, TBX6, YPEL3, YPEL3-DT, CORO1A, ENSG00000261416, DCTPP1, ITGAL, ENSG00000288983, SRCAP, SRCAP-AS1, MIR762HG, MIR4519, HSD3B7, ZNF668, ZNF646, PYCARD-AS1, ARMC5, AC026471.1, KRABD5,
ZNF267, HDIP1, ENSG00000259918, LONP2, AC007610.2, TENT4B, LOC124900375, ENSG00000260031, LINC02128, CCL22, CX3CL1, POLR2C, ENSG00000260828, GINS3, AC009118.2, CNOT1, ENSG00000260851, CIAO2B, CES2, CBFB, E2F4, FBXL9P, TMEM208, DPEP2, DUS2,
DDX28, SNTB2, CYB5B, AARS1, DDX19B, DDX19A, DDX19A-DT, CMTR2, LOC102723786, TAT-AS1, AP1G1, ATXN1L, ZNF821, AC009127.1, DHODH, ZFHX3, PSMD7, PSMD7-DT, GLG1, RFWD3, TMPOP2, FA2H, ZNRF1, ENSG00000291051, TMEM231,
ADAT1, MON1B, CMC2, CENPN, ENSG00000286221, MBTPS1, ENSG00000260018, ENSG00000261471, USP10, AC092275.1, GSE1, FBXO31, MAP1LC3B, ENSG00000260498, AC126696.1, BANP, APRT, CBFA2T3, ANKRD11, VPS9D1-AS1, CENPBD1P, AFG3L1P, GEMIN4, DBIL5P, GLOD4,
MRM3, YWHAE, INPP5K, PITPNA-AS1, PRPF8, AC130343.2, WDR81, MIR22HG, ENSG00000262810, SMG6, SRR, MNT, PAFAH1B1, EMC6, TAX1BP3, HASPIN, RN7SL774P, PELP1, RPS12P29, PELP1-DT, PFN1, SPAG7, AC004771.4, ZNF594, ZNF594-DT,
NUP88, RPAIN, C1QBP, DERL2, MIS12, BACC1, GABARAP, ENSG00000279641, ELP5, CTDNEP1, EIF5A, NLGN2, TMEM256, ENSG00000262481, EIF4A1, ENSG00000264772, FXR2, ATP1B2, WRAP53, TP53, CYB5D1, NAA38, PER1, SNORD118, PFAS,
RPL26, ENSG00000263809, ENSG00000288750, ZNF18, ENSG00000289910, ELAC2, COX10, COX10-DT, HS3ST3B1, UBB, FLCN, ENSG00000264187, DRG2, EPN2-AS1, ENSG00000230607, AKAP10, SPECC1, USP22, WSB1, MIR4522, KSR1, TNFAIP1, IFT20, POLDIP2, VMA12,
ENSG00000258924, TLCD1, NEK8, AC010761.2, DHRS13, PHF12, SLC6A4, CPD, AC138207.9, RNF135, AC138207.4, MIR4724, C17orf75, ZNF207, MIR632, AC079336.1, LOC105371734, LIG3, RFFL, SLFN11, SLFN13, TAF15, AC015849.2, CCL3-AS1, CCL3,
ZNHIT3, PIGW, MYO19, GGNBP2, TADA2A, ACACA, HNF1B, AC006449.1, MIR4734, AC006449.6, ENSG00000279119, PIP4K2B, CWC25, MIR4727, RPL19, MED1, IKZF3, ZPBP2, CASC3, CDC6, RARA, CCR7, ENSG00000279775, SMARCE1, AC073508.3,
ENSG00000264488, CNP, STAT3, NAGLU, ENSG00000266929, COASY, PSMC3IP, AC067852.5, VPS25, AARSD1, RPL27, BRCA1, NBR2, NBR1, ENSG00000267002, ENSG00000267340, LOC124904138, ENSG00000279602, LINC00910, RNU2-4P, ENSG00000288909, DHX8, TMEM101, G6PC3, GRN,
CCDC43, ENSG00000279879, NMT1, DCAKD, ACBD4, HEXIM1, AC142472.1, MAP3K14, ARHGAP27, GOSR2, ENSG00000261886, ENSG00000262633, AC002558.2, NFE2L1, SNX11, TTLL6, ABI3, GNGT2, PHOSPHO1, FLJ40194, PHB1, SLC35B1, AC015795.1, FAM117A, RSAD1,
ANKRD40, TOB1, TOB1-AS1, SPAG9, NME1-NME2, NME1, MBTD1, UTP18, COX11, STXBP4, DGKE, C17orf67, MSI2, MRPS23, CUEDC1, AC015813.4, VEZF1, ENSG00000280233, SRSF1, ENSG00000266086, ENSG00000279069, MKS1, LPO, LOC105371841, MIR4736,
RNF43, ENSG00000285897, MTMR4, ENSG00000289147, ENSG00000290039, RNVU1-34, TRIM37, LOC124904039, CLTC, AC091271.1, VMP1, PTRH2, TUBD1, RPS6KB1, INTS2, TACO1, STRADA, CCDC47, DDX42, PSMC5, FTSJ3, TCAM1P, CD79B, ICAM2, SNORD104,
SNHG25, SNORA50C, ENSG00000281311, TEX2, MILR1, POLG2, AMZ2P1, RGS9, AXIN2, RPL17P41, KPNA2, SLC16A6, ARSG, ENSG00000228639, LINC01152, COG1, CD300A, CD300LB, LOC107985074, NAT9, SLC38A12, FDXR, CDR2L, MRPL58, ARMC7,
NT5C, ENSG00000279035, CASKIN2, TSEN54, LLGL2, H3-3B, WBP2, ACOX1, TEN1, TEN1-CDK3, PRPSAP1, SNHG16, AC015802.4, ENSG00000267168, MFSD11, SRSF2, LOC105371899, ENSG00000280122, SEC14L1, LOC112268198, SEPTIN9, TNRC6C, TMC8, TK1, AFMID,
AC100791.2, CBX4, TBC1D16, EIF4A3, ENSG00000279259, ACTG1, NPLOC4, TSPAN10, AC139530.1, ENSG00000262660, MRPL12, MCRIP1, SIRT7, ASPSCR1, ENSG00000280407, TEX19, CYBC1, AC132938.6, WDR45B, ENSG00000279613, TYMS, ENSG00000176912, AP001178.1, ENOSF1, NDC80,
METTL4, MYL12A, AP005329.3, MPPE1, AP001269.4, PRELID3A, PTPN2, CEP192, ENSG00000266969, LDLRAD4, AP005131.2, SNRPD1, SS18, TAF4B, ZNF397, ZSCAN30, ZNF271P, AC011815.1, ZNF24, ELP2, SLC39A6, ENSG00000288917, TPGS2, KIAA1328, PIK3C3,
ENSG00000280365, KATNAL2, SMAD2, ENSG00000267764, SMAD7, C18orf32, AC100778.3, MIR1539, LIPG, ME2, SMAD4, ENSG00000289868, MEX3C, POLI, ENSG00000277324, TXNL1, WDR7, NARS1, ENSG00000231544, AC105105.1, PMAIP1, BCL2, TIMM21, FBXO15, CNDP1,
ENSG00000266256, ZNF236, ZNF236-DT, KCNG2, TXNL4A, ADNP2, MADCAM1, TPGS1, ENSG00000266933, BSG, ENSG00000267751, POLRMT, MED16, RNU6-9, ARID3A, WDR18, TMEM259, RNU6-2, ARHGAP45, SBNO2, ENSG00000290166, CIRBP, CIRBP-AS1, FAM174C, AC005329.3,
MBD3, REXO1, MKNK2, IZUMO4, MOB3A, PLEKHJ1, SF3A2, MIR6789, OAZ1, ENSG00000273734, SPPL2B, LSM7, TIMM13, GADD45B, RN7SL121P, FZR1, HMG20B, ZBTB7A, YJU2, ENSG00000280247, TIPE1, DPP9, TICAM1, SAFB2, SAFB,
CATSPERD, LONP1, DUS3L, ENSG00000289543, NDUFA11, VMAC, ENSG00000267314, ENSG00000267740, RPL7P50, TNFSF14, PEX11G, ENSG00000269711, TRAPPC5, TIMM44, AC010336.8, CCL25, AC022146.2, CD320, ZNF414, OLFM2, ANGPTL6, EIF3G, MRPL4, ICAM1, ICAM4,
ENSG00000167807, FDX2, CDKN2D, ILF3, ILF3-DT, TMED1, C19orf38, YIPF2, TIMM29, LDLR, SPC24, PLPPR2, ZNF653, ENSG00000267477, ELOF1, ZNF700, ENSG00000267179, ENSG00000213297, ZNF625, ZNF136, ENSG00000196826, ENSG00000230310, ZNF564, FBXW9, TRIR,
HOOK2, PRDX2, THSD8, SYCE2, MIR6515, RAD23A, IER2, AC011446.3, ENSG00000267598, C19orf53, AC008686.1, AC008569.1, CLEC17A, RN7SL337P, AKAP8, AC005785.1, AKAP8L, TPM4, ENSG00000269243, C19orf44, CALR3, ENSG00000279748, OCEL1, ABHD8, MRPL34,
BST2, BISPR, AC010319.5, AC010618.2, NIBAN3, FCHO1, JAK3, RPL18A, PIK3R2, ENSG00000268173, ENSG00000269145, IFI30, JUND, MIR3188, GDF15, LRRC25, FKBP8, KXD1, UBA52, UPF1, COPE, DDX49, SUGP2, ARMC6, ENSG00000213999

Transcription factor: POU2F2 (POU class 2 homeobox 2)
